Organism: Danio rerio
Source: Alliance of Genome Resources disease annotations
Evidence codes: IEA electronic annotation

Associated genes (9):
- pex1: implicated via orthology, IEA based on PEX1 (Sce)
- pex5: implicated via orthology, IEA based on Pex5 (Dme)
- pex5la: implicated via orthology, IEA based on Pex5 (Dme)
- pex5lb: implicated via orthology, IEA based on Pex5 (Dme)
- rhoaa (ras homolog gene family, member Aa): implicated via orthology, IEA based on Rho1 (Dme)
- rhoab (ras homolog gene family, member Ab): implicated via orthology, IEA based on Rho1 (Dme)
- rhoac (ras homolog gene family, member Ac): implicated via orthology, IEA based on Rho1 (Dme)
- rhoca (ras homolog family member Ca): implicated via orthology, IEA based on Rho1 (Dme)
- rhocb (ras homolog family member Cb): implicated via orthology, IEA based on Rho1 (Dme)

Further genes annotated to more specific terms (19):
- pex11b
- pex3
- pex13
- scp2b (sterol carrier protein 2b)
- nr5a1a (nuclear receptor subfamily 5, group A, member 1a)
- nr5a1b (nuclear receptor subfamily 5, group A, member 1b)
- abcd3b (ATP binding cassette subfamily D member 3b)
- phyh (phytanoyl-CoA 2-hydroxylase)
- pex19
- pex6
- pex2
- pex10
- abcd3a (ATP binding cassette subfamily D member 3a)
- scp2a (sterol carrier protein 2a)
- pex16
- pex14
- pex26
- pex7
- pex12

Disease: peroxisomal biogenesis disorder
A peroxisomal biogenesis disorder that has material basis in defects in PEX genes.
Identifier: DOID:0080377
Synonyms: peroxisome biogenesis disorders
Parent terms: is a peroxisomal disease
Child terms with annotated genes: peroxisome biogenesis disorder 2A (3); peroxisome biogenesis disorder 3A (1); peroxisome biogenesis disorder 4A (1); peroxisome biogenesis disorder 5A (1); peroxisome biogenesis disorder 6A (1); peroxisome biogenesis disorder 7A (1); peroxisome biogenesis disorder 8A (1); peroxisome biogenesis disorder 10A (1); peroxisome biogenesis disorder 11A (1); peroxisome biogenesis disorder 12A (1); peroxisome biogenesis disorder 13A (1); peroxisome biogenesis disorder 2B (1); Heimler syndrome 1 (1); Heimler syndrome 2 (1); peroxisome biogenesis disorder 1B (1); peroxisome biogenesis disorder 3B (1); peroxisome biogenesis disorder 4B (1); peroxisome biogenesis disorder 5B (1); peroxisome biogenesis disorder 6B (1); peroxisome biogenesis disorder 7B (1); peroxisome biogenesis disorder 8B (1); peroxisome biogenesis disorder 9B (1); peroxisome biogenesis disorder 11B (1); peroxisome biogenesis disorder 10B (1); Peroxisome Biogenesis Disorder, Complementation Group 14 (1); Zellweger syndrome (22)
